# water channel activity

Organism: Candida albicans SC5314
Source: Gene Ontology annotations
Aspect: molecular function
Evidence codes: IBA biological aspect of ancestor; IDA direct assay; ISS sequence or structural similarity

Enables the energy-independent facilitated diffusion of water through a transmembrane aqueous pore or channel.

Genes annotated directly (1):
- AQY1 (Aqy1p): enables, IDA PMID:11746601; ISS PMID:11746601; IBA

Identifier: GO:0015250
Parent terms: is a water transmembrane transporter activity; is a channel activity
